# susceptibility to T cell mediated cytotoxicity

Organism: Bos taurus
Source: Gene Ontology annotations
Aspect: biological process
Evidence codes: IEA electronic annotation

The process of causing a cell to become susceptible to T cell mediated cytotoxicity.

Genes annotated directly (1):
- NECTIN2 (nectin cell adhesion molecule 2): involved in, IEA

Identifier: GO:0060370
Parent terms: is a positive regulation of T cell mediated cytotoxicity
